Organism: Xenopus tropicalis
Source: Gene Ontology annotations
Aspect: biological process
Evidence codes: IBA biological aspect of ancestor

Genes annotated directly (1):
- ssbp1 (single-stranded DNA binding protein 1, mitochondrial): involved in, IBA

GO term: positive regulation of mitochondrial DNA replication
Any process that increases the rate, frequency or extent of the process in which new strands of DNA are synthesized in the mitochondrion.
Identifier: GO:0090297
Parent terms: is a regulation of mitochondrial DNA replication; is a positive regulation of mitochondrial DNA metabolic process; is a positive regulation of DNA-templated DNA replication
Regulates: positively regulates mitochondrial DNA replication
